ceramide 1-phosphate binding
Mus musculus, Gene Ontology annotations

Binding to ceramide 1-phosphate.

Identifier: GO:1902387
Parent terms: is a phospholipid binding; is a anion binding; is a ceramide binding
Aspect: molecular function
Evidence codes: IBA biological aspect of ancestor; IEA electronic annotation; ISO sequence orthology; ISS sequence or structural similarity

Genes annotated directly (5):
- Pla2g4a (phospholipase A2, group IVA (cytosolic, calcium-dependent)): enables, ISS; IEA; ISO
- Gltp (glycolipid transfer protein): enables, IBA
- Cptp (ceramide-1-phosphate transfer protein): enables, ISS; IBA; IEA; ISO
- Plekha8 (pleckstrin homology domain containing A8): enables, IBA
- Gltpd2 (glycolipid transfer protein domain containing 2): enables, IBA
